Organism: Homo sapiens
Source: Alliance of Genome Resources disease annotations
Evidence codes: IAGP association of genotype and phenotype; IDA direct assay; IEA electronic annotation; IEP expression pattern

Associated genes (19):
- ANXA1 (annexin A1): marker, IEP PMID:23201116
- AQP5 (aquaporin 5): implicated via orthology, IEA based on Aqp5 (Mmu)
- AWAT2 (acyl-CoA wax alcohol acyltransferase 2): implicated via orthology, IEA based on Awat2 (Mmu)
- C3 (complement C3): marker, IEP PMID:28918083
- CALML5 (calmodulin like 5): marker, IEP PMID:28918083
- CCL4 (C-C motif chemokine ligand 4): marker, IEP PMID:20575639
- CCR5 (C-C motif chemokine receptor 5): marker, IEP PMID:16682594
- FAR2 (fatty acyl-CoA reductase 2): implicated via orthology, IEA based on Far2 (Mmu)
- IL10 (interleukin 10): marker, IEP PMID:23752063
- IL1B (interleukin 1 beta): implicated, IAGP PMID:22128229
- IL1RN (interleukin 1 receptor antagonist): marker, IEP PMID:20508732
- IL6 (interleukin 6): implicated, IAGP PMID:18419107
- MUC1 (mucin 1, cell surface associated): implicated, IAGP PMID:18619437 | marker, IEP PMID:22089171
- MUC16 (mucin 16, cell surface associated): marker, IEP PMID:22089171
- MUC5AC (mucin 5AC, oligomeric mucus/gel-forming): implicated via orthology, IEA based on Muc5ac (Mmu), Muc5ac (Rno) | implicated, IDA PMID:17982500 | marker, IEP PMID:23538614
- PLTP (phospholipid transfer protein): implicated via orthology, IEA based on Pltp (Mmu)
- SOD1 (superoxide dismutase 1): implicated via orthology, IEA based on Sod1 (Mmu)
- TLR2 (toll like receptor 2): marker, IEP PMID:22025895
- TLR4 (toll like receptor 4): marker, IEP PMID:23372055

Shown not to apply (1):
- IL1B : not implicated, IAGP PMID:22128229

Further genes annotated to more specific terms (51):
- CAST (calpastatin)
- IFNG (interferon gamma)
- HMOX1 (heme oxygenase 1)
- IL13 (interleukin 13)
- CA2 (carbonic anhydrase 2)
- NEFL (neurofilament light chain)
- SELP (selectin P)
- HLA-DQB1 (major histocompatibility complex, class II, DQ beta 1)
- CYP19A1 (cytochrome P450 family 19 subfamily A member 1)
- IL2 (interleukin 2)
- TRAF3IP2 (TRAF3 interacting protein 2)
- SATB1 (SATB homeobox 1)
- STAT4 (signal transducer and activator of transcription 4)
- IL2RA (interleukin 2 receptor subunit alpha)
- HNRNPH1 (heterogeneous nuclear ribonucleoprotein H1)
- CRP (C-reactive protein)
- TNF (tumor necrosis factor)
- IL18 (interleukin 18)
- NFKBIA (NFKB inhibitor alpha)
- APOE (apolipoprotein E)
- IL23R (interleukin 23 receptor)
- BST2 (bone marrow stromal cell antigen 2)
- MMP3 (matrix metallopeptidase 3)
- ID3 (inhibitor of DNA binding 3)
- CD40LG (CD40 ligand)
- REG1A (regenerating family member 1 alpha)
- IL4 (interleukin 4)
- AIRE (autoimmune regulator)
- TNFSF13B (TNF superfamily member 13b)
- CTLA4 (cytotoxic T-lymphocyte associated protein 4)
- VIM (vimentin)
- TGFB1 (transforming growth factor beta 1)
- E2F1 (E2F transcription factor 1)
- THBS1 (thrombospondin 1)
- MMP9 (matrix metallopeptidase 9)
- MUC19 (mucin 19, oligomeric (gene/pseudogene))
- CYP1A1 (cytochrome P450 family 1 subfamily A member 1)
- PTPN22 (protein tyrosine phosphatase non-receptor type 22)
- ST14 (ST14 transmembrane serine protease matriptase)
- MAP3K14 (mitogen-activated protein kinase kinase kinase 14)
- FAS (Fas cell surface death receptor)
- HLA-DRB1 (major histocompatibility complex, class II, DR beta 1)
- CA1 (carbonic anhydrase 1)
- RORC (RAR related orphan receptor C)
- GDNF (glial cell derived neurotrophic factor)
- PON1 (paraoxonase 1)
- HLA-DQA1 (major histocompatibility complex, class II, DQ alpha 1)
- ICAM1 (intercellular adhesion molecule 1)
- BDNF (brain derived neurotrophic factor)
- CCR7 (C-C motif chemokine receptor 7)
- LTA (lymphotoxin alpha)

Disease: dry eye syndrome
A lacrimal apparatus disease that is characterized by persistent irritation or burning of the coreneal surface.
Identifier: DOID:10140
Synonyms: dry eye disease; dry eye syndromes; tear film insufficiency
Parent terms: is a lacrimal apparatus disease
Child terms with annotated genes: Sjogren's syndrome (57); keratoconjunctivitis sicca (3)
